# glucose-6-phosphate transport

Organism: Drosophila melanogaster
Source: Gene Ontology annotations
Aspect: biological process
Evidence codes: IEA electronic annotation; ISS sequence or structural similarity

The directed movement of glucose-6-phosphate into, out of or within a cell, or between cells, by means of some agent such as a transporter or pore. Glucose-6-phosphate is a monophosphorylated derivative of glucose with the phosphate group attached to C-6.

Genes annotated directly (1):
- MFS16 (Major Facilitator Superfamily Transporter 16): involved in, ISS; IEA

Identifier: GO:0015760
Parent terms: is a hexose phosphate transport
